negative regulation of vasoconstriction
Bos taurus, Gene Ontology annotations

Any process that stops, prevents, or reduces the frequency, rate or extent of vasoconstriction.

Identifier: GO:0045906
Synonyms: down regulation of vasoconstriction; down-regulation of vasoconstriction; downregulation of vasoconstriction
Parent terms: is a regulation of vasoconstriction; is a negative regulation of multicellular organismal process
Regulates: negatively regulates vasoconstriction
Child terms with annotated genes: negative regulation of vascular associated smooth muscle contraction (2)
Aspect: biological process
Evidence codes: IEA electronic annotation; ISS sequence or structural similarity

Genes annotated directly (4):
- BMPR2 (bone morphogenetic protein receptor type 2): involved in, IEA
- ITGA4 (integrin subunit alpha 4): involved in, IEA
- ITGB1 (integrin subunit beta 1): involved in, ISS
- SVEP1 (sushi, von Willebrand factor type A, EGF and pentraxin domain containing 1): involved in, IEA

Further genes annotated to more specific terms (2):
- DOCK4 (dedicator of cytokinesis 4)
- DOCK5 (dedicator of cytokinesis 5)
